Organism: Escherichia coli K-12
Source: Gene Ontology annotations
Aspect: biological process
Evidence codes: EXP inferred from experiment; IBA biological aspect of ancestor; IDA direct assay; IEA electronic annotation

Genes annotated directly (18):
- nuoN (NADH:quinone oxidoreductase subunit N): involved in, IDA PMID:18316732; IBA
- cyoB (cytochrome bo3 subunit 1): involved in, IBA
- fdoH (formate dehydrogenase O subunit beta): acts upstream of or within, EXP PMID:1504073
- dld (quinone-dependent D-lactate dehydrogenase): acts upstream of or within, IDA PMID:3013300 | involved in, IEA; IBA
- nuoF (NADH:quinone oxidoreductase subunit F): involved in, IDA PMID:18316732
- nuoM (NADH:quinone oxidoreductase subunit M): involved in, IDA PMID:18316732
- nuoB (NADH:quinone oxidoreductase subunit B): involved in, IDA PMID:18316732
- nuoH (NADH:quinone oxidoreductase subunit H): involved in, IDA PMID:18316732
- nuoL (NADH:quinone oxidoreductase subunit L): involved in, IDA PMID:18316732
- fdhF (formate dehydrogenase H): involved in, IBA
- nuoK (NADH:quinone oxidoreductase subunit K): involved in, IDA PMID:18316732
- nuoC (NADH:quinone oxidoreductase subunit CD): involved in, IDA PMID:18316732; IBA; IEA
- sdhB (succinate:quinone oxidoreductase,): involved in, IBA
- nuoG (NADH:quinone oxidoreductase subunit G): involved in, IDA PMID:18316732; IBA
- nuoI (NADH:quinone oxidoreductase subunit I): involved in, IDA PMID:18316732
- nuoA (NADH:quinone oxidoreductase subunit A): involved in, IDA PMID:18316732
- nuoE (NADH:quinone oxidoreductase subunit E): involved in, IDA PMID:18316732; IBA
- nuoJ (NADH:quinone oxidoreductase subunit J): involved in, IDA PMID:18316732

Genes annotated directly: involved in, IEA (8):
cybB cyoC fdnI fdoI hyaC yceJ ydhU yodB

Complexes and other annotated entities (1):
- Respiratory chain complex I: involved in, IDA PMID:18316732

Further genes annotated to more specific terms (55):
- nrfC (putative menaquinol-cytochrome c reductase 4Fe-4S subunit)
- sdhD (succinate:quinone oxidoreductase, membrane protein SdhD)
- nrfA (cytochrome c552 nitrite reductase)
- frdD (fumarate reductase membrane protein FrdD)
- ynfH (putative menaquinol dehydrogenase)
- hycB (hydrogenase 3)
- ynfG (putative oxidoreductase YnfG)
- appC (cytochrome bd-II subunit 1)
- torC (cytochrome c menaquinol dehydrogenase TorC)
- dmsA (dimethyl sulfoxide reductase subunit A)
- narH (nitrate reductase A subunit beta)
- hyfC (hydrogenase 4 component C)
- hycF (hydrogenase 3)
- dmsC (dimethyl sulfoxide reductase subunit C)
- hyfE (hydrogenase 4 component E)
- narZ (nitrate reductase Z subunit alpha)
- narG (nitrate reductase A subunit alpha)
- ccp (cytochrome c peroxidase)
- hybB (hydrogenase 2 membrane subunit)
- frdA (fumarate reductase flavoprotein subunit)
- hycG (hydrogenase 3)
- hyaA (hydrogenase 1 small subunit)
- hycE (hydrogenase 3 large subunit)
- sdhC (succinate:quinone oxidoreductase, membrane protein SdhC)
- hyfG (hydrogenase 4 catalytic subunit HyfG)
- fdnG (formate dehydrogenase N subunit alpha)
- hyaB (hydrogenase 1 large subunit)
- frdC (fumarate reductase membrane protein FrdC)
- hyfI (hydrogenase 4 catalytic subunit HyfI)
- appB (cytochrome bd-II subunit 2)
- narY (nitrate reductase Z subunit beta)
- torZ (trimethylamine N-oxide reductase 2)
- hyfD (hydrogenase 4 component D)
- narI (nitrate reductase A subunit gamma)
- dmsB (dimethyl sulfoxide reductase subunit B)
- cyoD (cytochrome bo3 subunit 4)
- cydX (cytochrome bd-I accessory subunit CydX)
- nrfD (putative menaquinol-cytochrome c reductase subunit NrfD)
- hyfF (hydrogenase 4 component F)
- torA (trimethylamine N-oxide reductase 1)
- cyoA (cytochrome bo3 subunit 2)
- hycC (hydrogenase 3 membrane subunit HycC)
- hyfB (hydrogenase 4 component B)
- fdoG (formate dehydrogenase O subunit alpha)
- torY (cytochrome c quinol dehydrogenase TorY)
- fdnH (formate dehydrogenase N subunit beta)
- nrfB (periplasmic nitrite reductase penta-heme c-type cytochrome)
- napC (periplasmic nitrate reductase cytochrome c protein)
- ndh (NADH:quinone oxidoreductase II)
- narV (nitrate reductase Z subunit gamma)
- cydA (cytochrome bd-I subunit 1)
- sdhA (succinate:quinone oxidoreductase, FAD binding protein)
- cydB (cytochrome bd-I subunit 2)
- frdB (fumarate reductase)
- hycD (hydrogenase 3 membrane subunit HycD)

GO term: respiratory electron transport chain
A process in which a series of electron carriers operate together to transfer electrons from donors such as NADH and FADH2 to any of several different terminal electron acceptors to generate a transmembrane electrochemical gradient.
Identifier: GO:0022904
Synonyms: electron transfer
Parent terms: is a electron transport chain; part of cellular respiration
Child terms with annotated genes: anaerobic electron transport chain (49); aerobic electron transport chain (14); ATP synthesis coupled electron transport (9)
